phenylpropanoid metabolic process
Homo sapiens, Harmonizome dataset GO Biological Process Annotations

The chemical reactions and pathways involving aromatic derivatives of trans-cinnamic acid. (Gene Ontology, GO_0009698)

Link: http://amigo.geneontology.org/amigo/term/GO:0009698
Set type: biological process
Association: gene-biological process associations from curated gene annotations
Measurement: association by literature curation

Genes (9):
- PON3 (paraoxonase 3)
- EPHX2 (epoxide hydrolase 2)
- UGT1A7 (UDP glucuronosyltransferase family 1 member A7)
- CYP2A7 (cytochrome P450 family 2 subfamily A member 7)
- CYP2A13 (cytochrome P450 family 2 subfamily A member 13)
- CYP2D6 (cytochrome P450 family 2 subfamily D member 6 (gene/pseudogene))
- CYP1A1 (cytochrome P450 family 1 subfamily A member 1)
- UGT1A8 (UDP glucuronosyltransferase family 1 member A8)
- CYP2A6 (cytochrome P450 family 2 subfamily A member 6)
